# Ramond-Elliott neurodevelopmental syndrome

Organism: Xenopus laevis
Source: Alliance of Genome Resources disease annotations
Evidence codes: IEA electronic annotation

An autosomal dominant intellectual developmental disorder characterized by global developmental delay, hypotonia, delayed walking or inability to walk, impaired intellectual development that is usually severe, and poor or absent speech that has material basis in heterozygous mutation in the TRA2B gene on chromosome 3q27.

Associated genes (2):
- tra2b.L (transformer 2 beta homolog L homeolog): implicated via orthology, IEA based on TRA2B (Hsa)
- tra2b.S (transformer 2 beta homolog S homeolog): implicated via orthology, IEA based on TRA2B (Hsa)

Identifier: DOID:0070715
Parent terms: is a autosomal dominant intellectual developmental disorder
